Organism: Homo sapiens
Source: ChEA3 tissue library, muscle
Content: genes co-expressed with the factor in samples of this tissue

Co-expressed genes (300):
RP11-99A14.1, PRDX2P3, EFCAB5, PINLYP, SNX29P2, DNAJB7, MDM4, FYB2, UBN2, PIAS2, PATE2, RP11-386I23.1, ZNF814, TPRXL, FBXL20, RP11-665C16.1, RP11-453N18.1, N4BP2L2, MLANA, RPL18P10, HOOK3, RC3H1, RP11-428G5.7, EXOSC6, TMEM14EP,
ZNF407, LRCH3, ZNF233, ZBTB25, AC004076.7, PRDM14, PDZD7, ZNF782, RP11-454F8.2, MPV17L, ASH1L, AP3B2, TAS2R18P, ADGB, MGAT4EP, ZBP1, RALGAPA1, TAS2R30, NOL9, TOR1AIP2, TNRC6B, RP11-687F6.4, MTPAP, SLC60A2, LDHAL6A,
ANKRD12, VCPIP1, SPATA31G1, ZBTB20, INO80D, POLR2J3, TFAP4, KMT2C, ZNF546, MGA, AC003989.4, TMEM33, KIAA0825, WDR7, BAZ2B, PHC3, TMC2, ATP8A2P2, ZNF280D, AC000367.1, RP5-1049G16.4, RP11-201O14.1, SPDYE16, PCDHGA8, CYP1A2,
RP11-762H8.2, AC069063.1, RP11-274B21.1, ZNF440, SHPRH, DPH6, CARINH, HYCC2, ZC3H6, GPATCH2L, VPS53, ICE2, C6orf163, EPC1, ZNF573, SANBR, LRIG2, MIA2, INPP5B, AKAP9, GANC, RP11-9J18.1, ARIH1, CEP350, ZNF462,
VPS13C, ATXN7, GRM6, GAPDHP39, KANSL1L, AGO3, FAM106A, GPLD1, ZNF264, ZNF587, CSPP1, LHFPL5, MFSD1P1, CPLANE1, ZNF557, ZNF236, RP11-568K15.1, RIF1, GAPVD1, RP11-484L7.2, NRDE2, ZBTB37, MBD5, LINS1, ANKAR,
CCDC66, AL356289.1, SPG11, BRWD1, TSPYL6, RP11-1023L17.1, RP11-578F21.1, DRC12, XPNPEP3, BCLAF3, C20orf144, GABPB2, F2RL3, DMD, HSPBAP1, TAS2R64P, DNAI4, BRD10, UNC13C, ZNF552, CTD-2540L5.9, RP11-731D1.1, SGK3, MED13, LNPEP,
VPS13D, RP11-44D5.1, RNFT2, RNF113B, LCOR, RP11-157K17.5, ATAD2B, ARID1B, ZNF587B, ZNF7, STK3, ESR2, ZNF91, ACOX1, DIAPH2, ZNF121, TCP11L2, BCAS3, KANSL1, PUS10, RP11-793H13.12, PCDHGB8P, ACAP1, CTD-2568A17.1, TAMM41,
LONP2, TMEM236, FMO5, DDX50P1, RAB21, YIPF4, MAPKAPK5, TAC4, NDUFA3P2, ZNF891, TIGD1, RP11-305O4.2, ZNF250, KNOP1P2, SCAI, RP1-263J7.2, CTD-2553L13.7, ZNF776, ZNF44, VPS13A, ZNF808, RP4-800M22.2, IKZF2, RP11-193I22.2, TCF23,
FNIP1, CRLF3, AL354822.1, ARHGEF12, ZNF234, CCDC144BP, HYKK, ZNF527, TUT4, SAG, CTD-2026D20.3, QRSL1P3, YAF2, GDAP2, TYW5, PSMG4, ELF2, ELK4, DLEU1, SRP72P2, DDX18P5, HSH2D, RP11-775J23.2, RP11-15J10.8, CENATAC,
SLC52A1, ZNF460, INSL6, CXCR6, TTC34, CFLAR, TEX35, GLB1L3, RRP8, ARSG, NAA25, NCOR1, MED28, RUFY2, RP11-767L7.2, CPED1, GPR37L1, CACYBPP1, ABCA5, BIRC6, MDN1, ITIH6, AF121897.4, ZNF780B, CASP14,
ZNF674, HSPE1P13, AFG2A, NHLRC2, SMG1P1, CTD-2206N4.4, ACOT11, RICTOR, CATSPER2, AC069213.4, CARF, ATG2B, SLC25A16, ZNF417, SNX27, VTI1A, RPS6KA5, CENPC, ZNF441, OTUD7B, PRELID1P3, BDP1, RP13-36G14.3, ZNF26, ZNF791,
RSKR, RP11-445J14.1, P2RX5-TAX1BP3, POC1B, LAX1, IKZF3, ATF7IP, ARL17A, USP15, PTPRQ, CPLX4, ZNF619, RP11-390M11.1, GS1-124K5.2, USP34, INSR, PCDHGA6, ACSBG1, ATRX, BLTP1, PCM1, FUT1, MRPL42, USF3, MTO1

Transcription factor: RAX2 (retina and anterior neural fold homeobox 2)
